Organism: Mus musculus
Source: miEAA, miRWalk GO mature

microRNAs (42):
mmu-miR-31-5p mmu-miR-181a-5p mmu-miR-30e-5p mmu-let-7b-5p mmu-miR-133a-3p mmu-miR-362-5p mmu-miR-429-3p mmu-miR-134-5p mmu-miR-200a-3p mmu-miR-19b-3p mmu-miR-223-3p mmu-miR-26a-5p mmu-miR-9-5p mmu-miR-503-5p mmu-miR-541-5p mmu-miR-145a-5p mmu-miR-7b-5p mmu-miR-200c-3p mmu-miR-340-5p mmu-miR-122-5p mmu-miR-17-5p mmu-miR-96-5p mmu-miR-1a-3p mmu-miR-758-3p mmu-miR-301b-3p
mmu-miR-34b-5p mmu-miR-150-5p mmu-miR-125b-5p mmu-miR-494-3p mmu-miR-200b-3p mmu-miR-182-5p mmu-miR-324-3p mmu-miR-24-3p mmu-miR-149-5p mmu-miR-124-3p mmu-miR-222-3p mmu-miR-142a-3p mmu-miR-221-3p mmu-miR-15a-5p mmu-miR-425-5p mmu-miR-297a-5p mmu-miR-143-3p

microRNA set: GO0043410 positive regulation of mapk cascade
